ether lipid metabolic process
Homo sapiens, Harmonizome dataset GO Biological Process Annotations 2015

The chemical reactions and pathways involving ether lipids, lipids that contain (normally) one lipid alcohol in ether linkage to one of the carbon atoms (normally C-1) of glycerol. (Gene Ontology, GO_0046485)

Link: http://amigo.geneontology.org/amigo/term/GO:0046485
Set type: biological process

Genes (7):
AGMO AGPS FAR1 FAR2 GNPAT PEX7 TMEM86B
